response to anesthetic
Drosophila melanogaster, Gene Ontology annotations

Any process that results in a change in state or activity of a cell or an organism (in terms of movement, secretion, enzyme production, gene expression, etc.) as a result of an anesthetic stimulus. An anesthetic is a substance that causes loss of feeling, awareness, or sensation.

Identifier: GO:0072347
Synonyms: response to anaesthetic
Parent terms: is a response to chemical
Aspect: biological process
Evidence codes: IMP mutant phenotype

Genes annotated directly (8):
- RyR (Ryanodine receptor): involved in, IMP PMID:23254148
- unc79 (uncoordinated 79): involved in, IMP PMID:17350263
- ben (bendless): involved in, IMP PMID:19863272
- na (narrow abdomen): involved in, IMP PMID:17350263
- Pgam5 (Phosphoglycerate mutase 5): involved in, IMP PMID:19863272
- Pex5 (Peroxin 5): involved in, IMP PMID:19863272
- sgg (shaggy): involved in, IMP PMID:19863272
- trol (terribly reduced optic lobes): involved in, IMP PMID:19863272
